# axonal transport of mitochondrion (GO:0019896)

Organism: Drosophila melanogaster
Source: FlyEnrichr library GO Biological Process GeneRIF
Set type: genes linked to the term through PubMed papers that mention both

Genes (10):
CanA1, Dhc64C, Fmr1, Lis-1, milt, Miro, S6kII, sgg, sra, unc-104
